RFX5 H1HESC HG19
Homo sapiens, ChEA3, ENCODE ChIP-seq library

Content: genes bound by the factor in one ENCODE ChIP-seq experiment

Putative targets (1854):
AAAS, AADAT, AAGAB, AASS, ABCA11P, ABCA17P, ABCA3, ABHD10, ABHD12, ABHD17B, ABHD5, ABI2, ABITRAM, ABR, ABRAXAS2, ACAD10, ACAT1, ACAT2, ACP2, ACSS3, ACTB, ACTL6A, ACTL6B, ACTR1B, ACTR3,
ACVR1B, ADAM22, ADAMTS15, ADARB2, ADAT2, ADGRB3, ADGRF2P, ADGRL4, ADGRV1, ADHFE1, ADI1, AFF4, AFMID, AGFG1, AGPAT4, AGTR1, AHCYL1, AHI1, AHI1-DT, AIG1, AIMP2, AIP, AIRE, AKAP3, AKAP6,
AKAP8, AKAP8L, AKR1A1, AKR1B1, AKR1E2, ALAD, ALAS1, ALCAM, ALDH6A1, ALG5, ALG8, ALS2, AMACR, AMD1, AMN1, AMOTL2, ANAPC16, ANGEL1, ANKRD30BL, ANKRD31, ANKRD39, ANKS3, ANKZF1, ANLN, ANTKMT,
AP1S1, AP3B1, AP3M2, AP3S2, APBB2, APC2, APEH, API5, APOL6, APOOL, APTX, AQR, ARF4, ARF6, ARFIP1, ARFIP2, ARG2, ARGLU1, ARHGAP22, ARL15, ARL2BP, ARL4A, ARL6, ARL6IP1, ARMC1,
ARNT, ARRDC3, ARVCF, ARX, ASB6, ASB8, ATAD1, ATAD3A, ATF4, ATF7IP, ATG5, ATG7, ATG9A, ATM, ATP10D, ATP13A1, ATP1A1, ATP2C2, ATP5MK, ATP6V0D1, ATR, ATRX, ATXN10, ATXN2, ATXN7L2,
AURKA, AURKAIP1, AURKB, AVPI1, AZIN1, AZIN2, B2M, B3GAT3, B4GALT7, B9D1, BABAM1, BAZ1B, BBS1, BBS12, BBS4, BCAT1, BCAT2, BCCIP, BCL2L1, BCL6, BCLAF1, BET1, BEX3, BGN, BICRAL,
BIN1, BIRC2, BIRC6, BLMH, BLOC1S3, BMS1, BNIP1, BNIP3L, BOD1L1, BPNT1, BRAP, BRF2, BRIX1, BRWD1, BTBD6, BTBD9, BTG1, BTN2A1, BTN2A2, BTN2A3P, BTN3A1, BTN3A2, BTN3A3, BUD31, BYSL,
CA5BP1, CABIN1, CADM3, CAGE1, CALM2, CALR, CAMKMT, CAMLG, CAMTA1, CAPS2, CAPSL, CARHSP1, CASTOR1, CASZ1, CATSPERD, CAVIN1, CBLL1, CCBE1, CCDC12, CCDC13, CCDC134, CCDC138, CCDC14, CCDC169, CCDC169-SOHLH2,
CCDC18, CCDC191, CCDC34, CCDC51, CCDC82, CCDC86, CCDC88A, CCN3, CCNB1, CCNB2, CCNG2, CCNK, CCNL2, CCPG1, CCT2, CCT4, CCT6A, CCT6B, CD274, CD2AP, CD40, CD55, CDADC1, CDC123, CDC14B,
CDC25C, CDC37L1, CDC42, CDC50CP, CDC73, CDCA2, CDCA7, CDCP1, CDK1, CDK20, CDK2AP2, CDK4, CDNF, CDRT4, CDS2, CDT1, CEBPB, CENPC, CENPK, CENPM, CENPO, CENPP, CENPU, CEP104, CEP120,
CEP126, CEP164, CEP295, CEP89, CERS5, CETN4P, CFAP184, CFAP251, CFAP43, CFL1, CFL1P1, CGB1, CGGBP1, CHAC1, CHCHD5, CHD2, CHD8, CHEK2, CHKA, CHRNB2, CHTOP, CIAO1, CIAO3, CISD1, CISD2,
CIT, CITED2, CKAP2, CKAP2L, CKLF, CKLF-CMTM1, CKS1B, CKS2, CLDN3, CLEC4GP1, CLIC4, CLK4, CLSPN, CLSTN3, CLTA, CLTC, CLVS1, CMTR2, CNOT1, CNOT10, CNOT4, CNOT8, CNPY3, CNST, CNTN3,
CNTN4, COA4, COIL, COL21A1, COPG1, COPS3, COPS7B, COPZ1, COQ10A, COQ10B, COQ7, COQ8A, COQ8B, COX18, COX8A, CPD, CPEB3, CPPED1, CPSF1, CPSF2, CPSF3, CPSF7, CRAT, CREB3L4, CRELD1,
CRKL, CRLF3, CRY2, CRYBB2P1, CSE1L, CSKMT, CSNK1D, CSNK1G3, CSPP1, CSRNP2, CSTF1, CTCF, CTDP1, CTIF, CTNNB1, CTNS, CTPS1, CTR9, CTSL, CTU1, CUL5, CUTC, CYB561A3, CYB5B, CYBRD1,
CYCS, CYP2R1, CYP2U1, CYRIB, DAB1, DACT3, DAGLB, DAZAP2, DCAF15, DCAKD, DCBLD1, DCBLD2, DCHS2, DCLRE1C, DCP1A, DCP1B, DCP2, DCTN4, DCUN1D5, DDB2, DDX1, DDX27, DDX41, DDX50, DDX51,
DDX54, DDX55, DDX59, DDX6, DDX60L, DENND4A, DERL3, DESI1, DFFB, DGAT2, DHODH, DHX34, DHX9, DIAPH3, DIDO1, DIP2A, DIS3, DIS3L2, DISP3, DLAT, DLD, DLX1, DMAC2, DMAC2L, DMAP1,
DMTF1, DNAAF4-CCPG1, DNAAF5, DNAH6, DNAH9, DNAI3, DNAJA1, DNAJA3, DNAJB11, DNAJB14, DNAJB9, DNAJC1, DNAJC10, DNAJC11, DNAJC14, DNAJC18, DNAJC25, DNAJC25-GNG10, DNAJC27, DNAJC27-AS1, DNAJC9, DNASE2, DNM1, DNMT3A, DNTTIP1,
DOCK8, DOHH, DOLK, DOLPP1, DPEP3, DPH3, DPP8, DPY19L1, DPY19L4, DR1, DRC9, DRG2, DSE, DTWD1, DTWD2, DTX3, DTYMK, DUSP18, DUSP23, DUSP3, DUSP6, DXO, DYNC2I1, DYNLL1, DYNLT1,
DYNLT2, DZIP1, E2F3, E2F6, E2F7, E4F1, EAF2, EBAG9, ECE1, ECSIT, EDC4, EEF1A1, EEF1G, EEF2, EFHD1, EFNA4, EFNB3, EHD4, EID1, EID3, EIF1, EIF2B2, EIF2D, EIF3A, EIF3D,
EIF4A1, EIF4B, EIF4E2, EIF4G3, ELAVL1, ELF3, ELMOD2, ELP1, ELP2, ELP4, EMC9, EMD, EMG1, EML6, EMX1, EMX2, ENPP5, ENSA, ENTPD3-AS1, EPB41, EPG5, EPHA2, EPHA3, EPHB1, EPM2A,
EPM2AIP1, EPS15, EPS8, EPS8L1, ERCC5, ERLIN2, ERMN, ESCO1, ESD, ESYT1, ETFA, ETV1, EWSAT1, EWSR1, EXD1, EXD2, EXOSC4, EXTL1, F11R, FAAH, FABP5P3, FAHD1, FAM111A, FAM120B, FAM131A,
FAM151B, FAM162A, FAM204A, FAM50B, FAM8A1, FANCG, FASTKD4, FBXO22, FBXO24, FBXO34, FBXW2, FCHO2, FDFT1, FEM1B, FEM1C, FETUB, FGF12, FICD, FKTN, FLT3, FLVCR1, FLVCR1-DT, FLYWCH1, FMNL3, FNIP1,
FOXB1, FOXJ1, FOXK2, FOXRED1, FRA10AC1, FRAT2, FRS3, FSIP1, FSTL1, FXR2, FYTTD1, FZD3, FZD5, G3BP1, GABPB1, GABPB1-IT1, GABRB1, GADD45A, GADD45GIP1, GALT, GAN, GANAB, GART, GATAD1, GATAD2A,
GATC, GBA1LP, GBF1, GCC1, GCLC, GDAP1, GDE1, GDPD1, GEM, GEMIN7, GET3, GFM2, GGACT, GGCT, GHR, GHSR, GIGYF2, GIPC1, GLA, GLMN, GLOD4, GLYCTK, GLYR1, GMNC, GMPPB,
GNB1L, GNL3, GOLGB1, GOLPH3, GOLPH3L, GOPC, GOT1, GPC6, GPCPD1, GPR3, GPR63, GPR78, GPX1, GRHL2, GRM2, GRM3, GRPEL1, GRPR, GSS, GSTA4, GSTP1, GTF2A1, GTF2A2, GTF2H1, GTF3C5,
GTPBP8, GUCY1B1, GUCY2C, GUF1, H3C10, HAGH, HAP1, HAT1, HAUS2, HAUS5, HCG25, HDLBP, HEBP2, HEMK1, HES1, HES3, HEXIM1, HIBADH, HIC1, HIF1A, HIGD1A, HIGD2A, HIGD2B, HINT1, HIRA,
HLA-DPB2, HLA-DQA1, HLA-DRB5, HLA-H, HLA-L, HMBS, HMGB2, HMGCR, HMGCS1, HMGN3, HNRNPA1L2, HNRNPA3, HNRNPAB, HNRNPD, HNRNPF, HNRNPH2, HNRNPK, HORMAD2, HOXA5, HPDL, HPS5, HSCB, HSD3B7, HSF4, HSP90AB1,
HSPA2, HSPD1, HSPE1, HSPE1-MOB4, HSPG2, HTR1E, HYDIN, HYKK, HYOU1, IARS2, IBA57, IDE, IDI1, IFI30, IFT122, IFT52, IFT57, IFT70B, IGBP1, IGHMBP2, IGSF1, IL10RA, IL17RA, IL33R, ILF2,
ILK, IMMP1L, IMMP2L, IMMT, IMPA1, IMPA2, IMPACT, INO80C, INPP5J, INPP5K, INTS10, INTS2, INTS4, INTS5, IP6K1, IP6K2, IQCB1, IQCC, IQCH, IRAG1-AS1, IRAK1BP1, IRF1, IRGQ, ISCA2, ISL1,
ISOC2, ISY1, ISY1-RAB43, ITGB1BP1, ITPKC, IZUMO4, JOSD2, JRKL, JUN, KANSL3, KAT5, KAT6B, KAT7, KBTBD11, KCNN3, KCNQ1OT1, KCTD5, KDM4A, KDM5B, KGD4, KHDRBS2, KIAA0753, KIAA1143, KIF15, KIF16B,
KIF22, KIF24, KIF6, KLC1, KLF10, KLF5, KLHL12, KLHL27, KLHL9, KLLN, KMT5C, KNTC1, KPNB1, KPTN, KRABD5, KRT19, KYAT1, L2HGDH, LACC1, LAMB2, LAMTOR2, LANCL1, LAP3, LARP1, LARP7,
LARS2, LENG1, LEPROTL1, LIAS, LIG3, LIMK2, LIN52, LINC00111, LINC00265, LINC00485, LIPT2, LMLN, LNPEP, LONP1, LPCAT3, LRAT, LRATD2, LRCH3, LRCH4, LRIG2, LRR1, LRRC1, LRRC10B, LRRC56, LRRC57,
LRRC73, LRRC8A, LRRTM4, LSG1, LUC7L2, LXN, LYSMD3, LZTR1, MAEA, MAGOHB, MAGT1, MAK, MAK16, MAML3, MAN2B1, MAN2B2, MAP1B, MAP2K1, MAP2K4, MAP3K14, MAP3K9, MAP4K5, MAP7, MAP9, MAPK1IP1L,
MAPK7, MAPK8IP3, MAPRE3, MARCHF5, MARK3, MARVELD2, MAT2A, MATCAP2, MBTPS2, MCC, MCM10, MCM8, MCRIP2, MCRS1, MCU, MDFIC, MDM2, MDN1, MDP1, ME2, MEAK7, MED11, MED15, MED18, MED20,
MED30, MED4, MEGF8, MEIS2, MEPCE, MEST, METAP1, METAP2, METTL1, METTL21A, MFAP3L, MFN1, MIB2, MICU2, MIDN, MIEN1, MIF, MINDY1, MIPEP, MIR1292, MIR2110, MIR2277, MIR3175, MIR320A, MIR3615,
MIR3661, MIR4442, MIR4453, MIR4453HG, MIR4488, MIR4505, MIR4519, MIR4522, MIR4651, MIR639, MIR9-1, MIS12, MITD1, MIX23, MKNK2, MLF2, MLH1, MND1, MON1B, MORC3, MORN1, MOSPD3, MOV10, MPI, MPV17L2,
MRM1, MRM3, MRPL17, MRPL21, MRPL30, MRPL32, MRPL34, MRPL38, MRPL42, MRPL48, MRPL51, MRPL58, MRPS17, MRPS27, MRPS28, MRPS30, MRPS31, MRPS33, MRRF, MSH2, MSRB1, MSX2, MTCH2, MTERF1, MTERF4,
MTF2, MTHFD2, MTHFD2L, MTIF3, MTMR12, MTPAP, MTX3, MVD, MXI1, MYCBP2, MYH10, MYH14, MYH7B, MYL12A, MYL6, MYLK-AS1, MYNN, MYO1E, N4BP3, NAA20, NABP2, NACA, NAP1L1, NAP1L4, NARS2,
NASP, NBEAL2, NBN, NCAM1, NCAPD3, NCBP1, NCK1, NCKIPSD, NCOA5, NDEL1, NDOR1, NDUFA12, NDUFA13, NDUFA6, NDUFB1, NDUFC2, NDUFC2-KCTD14, NDUFS5, NDUFV1, NEK10, NELFA, NEMP1, NEURL2, NEURL3, NEUROG1,
NF1, NF2, NFE2L1, NFIA, NFKB2, NFKBIA, NFYA, NFYB, NGDN, NHERF1, NHLRC4, NHP2, NMNAT1, NMT1, NMUR1, NOC3L, NOC4L, NOL10, NOL11, NOL8, NOP56, NPAT, NPHP1, NPHP4, NPY4R,
NQO1, NR1H2, NSA2, NSL1, NSMCE2, NSMF, NSUN7, NUAK2, NUBPL, NUCB2, NUDCD3, NUDT15, NUDT16L2P, NUDT2, NUDT5, NUP160, NUP188, NUP210L, NUP42, NUP43, NUP62CL, NUP88, NUP98, NUS1, NXF1,
NYNRIN, OGA, OGDH, OGG1, OGT, OLFM4, OLMALINC, OMA1, OPA1, OPA3, ORC5, OSBP, OSBPL1A, OSTF1, OTUD5, OTUD7B, OXNAD1, OXTR, PAAF1, PAIP2, PALM2AKAP2, PANK1, PANK3, PAPSS1, PARM1,
PARP14, PARP2, PARP3, PBLD, PBRM1, PCDH20, PCDH9, PCDHAC1, PCDHGC3, PCF11, PCGF1, PCIF1, PCLO, PCNA, PCP4, PCYOX1, PCYT1A, PDAP1, PDCD11, PDCD4, PDCL, PDE4A, PDE5A, PDE8A, PDIA4,
PDLIM7, PDP1, PDS5B, PDXDC1, PEF1, PER1, PES1, PEX11G, PEX3, PEX6, PEX7, PGAP2, PGBD4, PGK1, PGK2, PGS1, PHB2, PHIP, PHKG1, PHKG2, PHLDA1, PHOSPHO2, PHTF1, PHTF2, PHYHIP,
PI4K2A, PIAS4, PIBF1, PICK1, PIERCE2, PIF1, PIGG, PIGL, PIGM, PIGN, PIK3R1, PIK3R3, PILRB, PITPNA, PJA2, PKHD1L1, PLA2G12A, PLA2G3, PLCXD2, PLEKHA8, PLEKHF2, PLEKHH3, PLEKHJ1, PLEKHM3, PLK4,
PLS1, PLSCR3, PLTP, PMPCB, PMS2, PMS2P1, PMS2P4, PNMA8A, PNP, PNRC2, POFUT3, POFUT4, POLA1, POLB, POLD2, POLR1H, POLR2A, POLR2G, POLR2H, POLR3B, POLR3D, POP1, POR, POU2F1, POU3F2,
PPAN, PPAN-P2RY11, PPID, PPIH, PPL, PPM1D, PPME1, PPOX, PPP1R12C, PPP1R15A, PPP1R2, PPP1R7, PPP1R8, PPP2CA, PPP2R5D, PPP2R5E, PPWD1, PQBP1, PRADC1, PRDM10, PRDM16-DT, PRDX3, PRELID3A, PRELID3B, PREPL,
PRIM1, PRKAA1, PRKAB1, PRKCSH, PRKN, PRP4K, PRPF8, PRPSAP2, PRR11, PRR14L, PRRC1, PRSS30P, PRUNE1, PSAT1, PSMA2, PSMA3, PSMA3-AS1, PSMA5, PSMB4, PSMD11, PSMD6, PSME2, PSPH, PTBP2, PTCD2,
PTDSS2, PTEN, PTER, PTN, PTPA, PTPN11, PTPN4, PTPN6, PTRHD1, PUM1, QPCTL, QTRT2, RAB25, RAB36, RAB39A, RAB40B, RAB40C, RAB4B, RAB4B-EGLN2, RAB8A, RABEPK, RABGAP1, RABGGTB, RAD1, RAD23A,
RAD50, RAD51AP2, RAD54B, RAD9B, RADIL, RAET1G, RAET1K, RANBP17, RANBP6, RAP2B, RAPGEF4, RARS1, RASGRF1, RB1, RB1CC1, RBBP6, RBCK1, RBM11, RBM12B, RBM14, RBM14-RBM4, RBM17, RBM18, RBM23, RBM4,
RBM42, RBM45, RBM4B, RBM7, RBMX, RCL1, RDM1, REC8, REEP2, RER1, REV3L, REXO4, RFC2, RFFL, RFX5, RFXANK, RFXAP, RGL2, RGS2, RHBDD2, RHBDD3, RHEB, RHOB, RHOT2, RIBC1,
RIC8A, RIDA, RINT1, RIOK1, RIPK2, RLF, RLIM, RMI1, RMND5B, RNASEH2B, RNF138, RNF141, RNF168, RNF169, RNF182, RNF224, RNF25, RNF26, RNF6, RNF7, RNFT2, RNGTT, RPA2, RPAIN, RPAP2,
RPGR, RPL13, RPL13A, RPL13AP5, RPL14, RPL27, RPL29, RPL31, RPL35, RPL36, RPL37, RPL5, RPL9, RPLP0, RPLP2, RPN1, RPP38, RPPH1, RPRD1B, RPS10, RPS10-NUDT3, RPS14, RPS15, RPS24, RPS25,
RPS29, RPS6KA2, RPS6KA5, RPUSD2, RRAGA, RRP1, RRP8, RSAD1, RSPH4A, RSPO2, RSRC2, RTKN2, RTL8B, RTTN, RUBCN, RUMY4, RUVBL1, S100A13, SACK1D, SAP18, SAR1A, SAR1B, SARAF, SAXO6, SBK2,
SC5D, SCARNA2, SCD, SCFD1, SCG3, SCRN2, SCYL1, SDCBP, SDF2, SDF2L1, SDHAF2, SEC13, SEC23A, SEC23B, SEC23IP, SECISBP2, SECISBP2L, SELENOK, SELENOM, SELENOS, SELENOV, SEMA6A, SENP2, SENP7, SEPTIN2,
SEPTIN7P2, SERINC5, SERTAD1, SESN2, SETD4, SF3A2, SF3B4, SF3B5, SFR1, SFRP1, SFT2D3, SGCZ, SGK3, SGMS1, SH3GL3, SH3GLB1, SHC4, SHPK, SHPRH, SIAH3, SIK1, SIKE1, SINHCAF, SIPA1, SIRT6,
SIVA1, SIX1, SIX2, SKA2, SKAP2, SLC11A2, SLC16A6, SLC25A16, SLC25A3, SLC25A33, SLC25A36, SLC25A4, SLC25A46, SLC27A4, SLC29A1, SLC2A1, SLC2A12, SLC2A4, SLC2A8, SLC30A5, SLC35A1, SLC35A3, SLC35A5, SLC35E1, SLC39A1,
SLC39A13, SLC39A6, SLC43A1, SLC43A2, SLC46A1, SLC49A4, SLC5A6, SLC60A2, SLC9A1, SLC9A8, SLC9B1, SLFN12, SMAD5, SMARCA5, SMARCC1, SMARCD1, SMARCD2, SMC1A, SMCP, SMO, SMPD2, SMU1, SNAI1, SNAI3-AS1, SNAR-G1,
SNF8, SNHG12, SNHG15, SNHG6, SNHG7, SNORA57, SNORA6, SNORD21, SNRNP40, SNRPA, SNRPB, SNRPD1, SNRPD3, SNRPE, SNX15, SOCS4, SON, SORT1, SOX12, SOX4, SPACA5, SPAG4, SPAG5, SPAG5-AS1, SPATA20,
SPATA7, SPC24, SPCS2, SPG11, SPNS1, SPRED2, SPRY4, SPRYD7, SPTBN1, SPTLC1, SREBF2, SREK1, SRF, SRP54, SRP68, SRP9, SRPRA, SRRM3, SRSF10, SRSF2, SRSF3, SRSF5, SRSF6, SRSF9, SSBP2,
STAG3L4, STAM2, STAT3, STK17B, STK32A, STK32B, STK33, STK36, STOML2, STX11, STX12, STX16, STX16-NPEPL1, STX18, STX18-AS1, STX5, STXBP3, STXBP5L, SULF1, SUMF2, SUOX, SUPT16H, SUV39H2, SVIL, SWT1,
SYBU, SYCE2, SYNE2, SYNPR, SYP, SYT15, TACC3, TACO1, TADA1, TAF2, TAF4B, TAF5L, TAF9, TAGLN, TARS1, TARS2, TATDN3, TAX1BP3, TBC1D13, TBC1D15, TBC1D19, TBC1D22A, TBC1D22B, TBCCD1, TBL2,
TBX6, TCAF1, TCERG1, TCHP, TCN2, TCTN1, TCTN3, TDRD3, TDRD7, TEAD1, TECR, TEKT1, TENT5B, TERF1, TET1, TFAM, TFB2M, TFCP2, TFDP2, TFRC, THADA, THAP5, THBS1, THOC1, THUMPD1,
TIA1, TIGD1, TIGD4, TIMM10B, TIMM17A, TIMMDC1, TINAGL1, TINF2, TK1, TM2D2, TM9SF2, TMA7, TMED5, TMEM101, TMEM108, TMEM121B, TMEM126A, TMEM127, TMEM129, TMEM135, TMEM145, TMEM147, TMEM150A, TMEM161B, TMEM167A,
TMEM179B, TMEM185B, TMEM190, TMEM198, TMEM198B, TMEM203, TMEM217, TMEM219, TMEM222, TMEM231, TMEM26, TMEM39A, TMEM41A, TMEM45A, TMEM53, TMEM94, TMPO, TMX4, TNFAIP8, TNPO1, TNPO3, TNRC6A, TNS2, TOB2, TOM1L1,
TOMM22, TOMM40L, TOP2A, TOP3B, TOR2A, TP53INP1, TPCN1, TPI1P2, TPP1, TPP2, TPST1, TRA2B, TRAF3IP2-AS1, TRAPPC4, TRAPPC6A, TRAPPC6B, TRIAP1, TRIB1, TRIL, TRIM23, TRIM37, TRIM59, TRIM68, TRIP11, TRIP12,
TRIP4, TRMT11, TRMT1L, TRMT6, TRNAU1AP, TSC1, TSFM, TSG101, TSLIG3A, TSLIG3B, TSPAN13, TSPAN17, TSPAN3, TSPO, TSPYL1, TSPYL2, TSPYL4, TSPYL5, TSTD2, TTC12, TTC23L, TTC8, TTI1, TTK, TTLL5,
TUBA1A, TUFM, TULP3, TUT1, TUT7, TXNDC17, TXNL4B, TYK2, TYSND1, UBA2, UBAC1, UBALD2, UBAP2, UBB, UBE2D3, UBE2N, UBE2Q1, UBE2S, UBE2T, UBE3D, UBR1, UBR4, UBXN7, UCHL1, UCHL5,
UEVLD, UNC5A, UPK3A, UQCRQ, URB2, UROS, USP14, USP15, USP19, USP2, USP20, USP21, USP3, USP30, USP42, UTP14A, UTP15, VCP, VGF, VIRMA, VPS18, VPS26B, VPS29, VPS33B, VPS37D,
VPS53, VRK3, VSIG10, VSNL1, VWA3B, VWA5A, VWA8, WARS1, WASHC2A, WASHC2EP, WASHC5, WBP1, WBP4, WDR17, WDR25, WDR31, WDR35, WDR43, WDR59, WDR6, WDR75, WDR83, WEE1, WFDC3, WSB1,
WWOX, XBP1, XRCC1, XRCC4, XRCC6, XRRA1, XYLB, YARS1, YBX3, YJU2B, YKT6, YPEL2, YTHDC1, ZBED5, ZBTB26, ZC3H6, ZC3HC1, ZCCHC17, ZCCHC3, ZCCHC9, ZCWPW1, ZDHHC4, ZDHHC7, ZEB2-AS1, ZER1,
ZFAND4, ZFAND6, ZFP36L2, ZHX1, ZMAT4, ZMPSTE24, ZNF106, ZNF180, ZNF182, ZNF184, ZNF195, ZNF20, ZNF200, ZNF23, ZNF253, ZNF260, ZNF263, ZNF271P, ZNF282, ZNF292, ZNF326, ZNF367, ZNF391, ZNF397, ZNF398,
ZNF425, ZNF429, ZNF43, ZNF430, ZNF441, ZNF451, ZNF461, ZNF470, ZNF486, ZNF488, ZNF490, ZNF506, ZNF513, ZNF526, ZNF530, ZNF543, ZNF549, ZNF555, ZNF57, ZNF574, ZNF576, ZNF581, ZNF593, ZNF607, ZNF620,
ZNF660, ZNF682, ZNF689, ZNF70, ZNF704, ZNF711, ZNF724, ZNF737, ZNF74, ZNF786, ZNF788P, ZNF791, ZNF793, ZNF8, ZNF805, ZNF826P, ZNF830, ZNF837, ZNF846, ZNF876P, ZNF878, ZNF92, ZNF93, ZNRD2, ZSCAN22,
ZSCAN26, ZSCAN30, ZSWIM1, ZSWIM5
